# bending

Organism: Homo sapiens
Source: Harmonizome dataset GeneRIF Biological Term Annotations
Set type: biological term
Association: gene-biological term associations from literature-supported statements describing functions of genes
Measurement: association by literature curation

Genes (21):
- CRP (C-reactive protein)
- ESR1 (estrogen receptor 1)
- ESR2 (estrogen receptor 2)
- ETS1 (ETS proto-oncogene 1, transcription factor)
- FCN1 (ficolin 1)
- GTF2B (general transcription factor IIB)
- HBB (hemoglobin subunit beta)
- KCNA5 (potassium voltage-gated channel subfamily A member 5)
- LGALS3 (galectin 3)
- NFKB1 (nuclear factor kappa B subunit 1)
- POLRMT (RNA polymerase mitochondrial)
- PRNP (prion protein (Kanno blood group))
- RAPGEF4 (Rap guanine nucleotide exchange factor 4)
- RELA (RELA proto-oncogene, NF-kB subunit)
- SMPD1 (sphingomyelin phosphodiesterase 1)
- SRY (sex determining region Y)
- TERF1 (telomeric repeat binding factor 1)
- TERT (telomerase reverse transcriptase)
- TOP2A (DNA topoisomerase II alpha)
- TPM1 (tropomyosin 1)
- TTN (titin)
